Organism: Caenorhabditis elegans
Source: WormEnrichr library Phenotypes WormBase 2018
Set type: genes associated with a phenotype

Genes (31):
atfs-1, pars-2, lars-1, vars-1, mars-1, nduf-6, tars-1, xbp-1, sbp-1, kars-1, daf-2, prx-10, yars-2, aars-1, gars-1, hars-1, nars-1, ire-1, iars-1, qars-1, cox-5B, ears-2, rars-1, letm-1, pars-1,
fars-1, iars-2, fars-3, lpd-9, wars-1, rars-2

Gene set: hypoxia resistant WBPhenotype:0001990
